Organism: Homo sapiens
Source: Harmonizome dataset DepMap CRISPR Gene Dependency
Set type: cell line
Association: gene-cell line associations by sensitivity of cell line to gene knockdown
Measurement: relative cell proliferation

Genes (392):
FAM153A, CYP2J2, NOVA2, PGBD4, PCDHB15, HLA-DQA1, CIMAP1B, ZFYVE16, TEX13B, CKM, KLK8, ENTPD4, GLYATL3, SGSM2, TMEM86A, ADAMTSL3, CEACAM8, FOXI2, CA5B, DCXR, ERMAP, GGA2, ADGRG3, ADIPOQ, RNASE10,
CADPS2, NUDT16, MANBA, ARHGAP8, NPHS2, PRSS38, MGARP, SMC1B, GCAT, CDCA7L, FBP1, GFY, JPH2, LNPK, MVB12B, STC1, AP1AR, BABAM1, TSKS, OR2AG1, PSKH1, ZSCAN30, RTL8B, PCDHGA3, ZNF397,
ECHDC3, GPR153, VIP, MSH3, PAGE4, LAMA1, STK32C, FGF2, CNOT6L, FAM124A, DCAF12L2, INSYN2A, PDK3, XYLB, MYF6, STOML3, FAM89A, CLDN17, ASCL1, MMP11, SESN3, SLC9A4, CYTL1, UBXN1, EPHA4,
B4GALT6, TNFSF9, BBX, TREX1, CPNE6, TPO, LIMD1, FAM181B, CBLN2, OR2M4, MYCT1, ZNF587B, AMACR, DCAF8L2, YWHAH, GNG2, OR2B3, EVI2A, KCNV1, ABCG5, FRMD6, ACSS1, FAM171A1, CD80, SPINK13,
ST8SIA6, CYP11A1, LYPD3, CTNND2, EVC, KRT39, TMEM198, CHST11, SEMA5A, POFUT4, TRIM22, OSBPL10, STMN4, TTC19, HOXD11, DKK2, THBS4, AQP11, METTL27, SEC14L3, DTNBP1, AIPL1, RNF34, VASN, ACAP1,
GABARAPL1, HECA, CYP2C9, NPY5R, SCN3B, FILIP1, ACHE, NEU3, ALKAL1, ZMYND11, BPHL, CDX4, FSD2, MYLK, DVL3, HGD, KRTAP1-1, BTNL3, MOAP1, SFXN4, ACMSD, ABCC12, TRPC7, ZNF552, ZNF92,
KLHDC1, HSD17B11, UCMA, CRISPLD2, CES4A, FGFBP3, GAPT, MATN3, GP5, MCF2L2, IQGAP2, EXPH5, CDH15, FBXO33, NLGN2, GRAMD1A, CELA1, STK10, SIGLEC10, C1orf174, TMEM238, SLC39A5, METTL26, SH2D3A, TMPRSS5,
TEX14, ADGRB1, SMIM19, FOXN1, LHCGR, UTF1, DGAT2, C10orf71, CYP2A7, EPHB2, KLHL40, CCIN, CACNA1H, TCEANC2, CRYBB2, RBAK, LELP1, HDAC4, STX2, GPBP1L1, KIF13A, NMBR, PKLR, NANOS1, ZNF563,
AOPEP, CLPP, NEFH, GABRA2, EIF2AK2, SLC35D2, JPH3, TEKTIP1, CDC42BPG, HSD17B14, CCSER1, HOXD1, CFAP45, TECPR1, CMC1, OR2F2, ZNF585A, OPRK1, FLACC1, MTFP1, UBXN2A, RANBP6, OR52D1, CTNNAL1, CNIH3,
VAX2, MAP1S, RNF39, RBM15B, ALKBH7, SEMG2, DCHS2, ERF, RNF175, C1orf162, MRTFB, TFPI2, FRAS1, SULT2B1, SLITRK3, TRIM16, CALCB, PCDHGA8, SOX2, CALML4, MYH14, HOXB6, TMEM11, FMOD, ARMH2,
MVP, GLI3, LIN9, IDH3G, IFI27L2, C19orf81, ZNF785, HACD3, CYP3A4, GABRP, SULT6B1, A3GALT2, CACNG3, UNC119B, H2AC25, ROR2, CHST14, OLFML3, SMYD2, ARL14, GGTLC1, SLC46A3, UNKL, PAEP, CD7,
KCNMB4, THUMPD1, GGCX, GPRC5A, C20orf173, SPTAN1, KIFC3, CRX, NUAK1, PPFIA2, IQCJ, HOXC6, ASB6, CD101, CLRN2, DRGX, ARHGAP31, EPHX3, TCP11L1, OR1C1, ZNF556, OR51B6, BCO2, CA8, SLC17A1,
RYR2, PAH, UNC13D, CFAP221, XKR8, DNAH11, SAMD5, GGN, NALCN, BCL9, DSP, RNF185, CABP7, MTSS1, SLC35F2, S100G, NOX5, CCDC178, FBXO44, LSM14A, TBX20, LILRA4, CBX2, HOXB5, AGPAT2,
SSX3, ESYT1, PIAS1, NME7, TNFSF18, DSCAM, ADRA2B, RPRML, SELENOW, FAT2, EGR2, CKS2, KPNA7, DMAC2L, MGA, CDC42EP1, SYCE1L, OOEP, LYPD1, CPT1A, BDKRB2, RNF157, OR1D5, ASPRV1, FBXO28,
C20orf144, FUT4, PCP4, GSTM3, TYROBP, BTNL8, WFDC12, CABS1, GLYATL1, RPRD2, ATAD2B, CYTH4, ACOT6, LARP6, ARFGAP3, HOXA9, DENND2B, CELA3A, LORICRIN, FBXO6, ISM1, NR5A1, SPSB2, CTSS, PDX1,
LPIN2, MMP2, OLIG2, WDR45B, SNAP47, ZNF287, ZNF845, NUDT12, H3C3, DPF1, IL15, RNASE3, SLC22A23, ADO, OOSP2, ADH1B, CMTM8

Set: LU165
Small Cell Lung Cancer cell line (Cancer Dependency Map)
Link: https://depmap.org/portal/cell_line/ACH-002077
